PMC2683382__F2
Homo sapiens, Harmonizome dataset PFOCR Pathway Figure Associations 2023

Welcome to the neighborhood: epithelial cell-derived cytokines license innate and adaptive immune responses at mucosal sites (Pathway Figure Optical Character Recognition, )

Study: PMC2683382
Link: https://pfocr.wikipathways.org/figures/PMC2683382__F2.html
Set type: pathway

Genes (9):
IRAK4 TSLP MYD88 IL17RB TRAF6 TEC IL33 IL25 STAT3
